# RDH13

Organism: Homo sapiens
Source: miEAA, NPInter precursor

microRNAs (6):
- hsa-mir-122
- hsa-mir-150
- hsa-mir-206
- hsa-mir-320a
- hsa-mir-411
- hsa-mir-6807
